BCR Signaling Pathway
Mus musculus, SMPDB, Enrichment Map gene sets

Identifier: SMP0120964
Note: members projected from human orthologs

Genes (24):
- Blnk (B cell linker)
- Cd79b (CD79B antigen)
- Elk1 (ETS transcription factor ELK1)
- Fos (Fos proto-oncogene, AP-1 transcription factor subunit)
- Grb2 (growth factor receptor bound protein 2)
- Hras (Hras proto-oncogene, GTPase)
- Jun (Jun proto-oncogene, AP-1 transcription factor subunit)
- Lck (lck proto-oncogene, Src family tyrosine kinase)
- Lyn (Lyn proto-oncogene, Src family tyrosine kinase)
- Map2k1 (mitogen-activated protein kinase kinase 1)
- Map3k1 (mitogen-activated protein kinase kinase kinase 1)
- Mapk3 (mitogen-activated protein kinase 3)
- Mapk8 (mitogen-activated protein kinase 8)
- Nfat5 (nuclear factor of activated T cells 5)
- Orai1 (ORAI calcium release-activated calcium modulator 1)
- Plcg1 (phospholipase C, gamma 1)
- Ppp3ca (protein phosphatase 3, catalytic subunit, alpha isoform)
- Ppp3cb (protein phosphatase 3, catalytic subunit, beta isoform)
- Prkca (protein kinase C, alpha)
- Prkcb (protein kinase C, beta)
- Rac1 (Rac family small GTPase 1)
- Raf1 (Raf1 proto-oncogene, serine/threonine kinase)
- Shc1 (src homology 2 domain-containing transforming protein C1)
- Syk (spleen tyrosine kinase)
